Organism: Drosophila melanogaster
Source: Gene Ontology annotations
Aspect: molecular function
Evidence codes: ISM sequence model

Genes annotated directly (5):
- mt:tRNA:Gln-TTG (mitochondrial transfer RNA:Glutamine-TTG): enables, ISM PMID:18957446
- tRNA:Gln-TTG-1-2 (transfer RNA:Glutamine-TTG 1-2): enables, ISM PMID:26673694
- tRNA:Gln-TTG-1-1 (transfer RNA:Glutamine-TTG 1-1): enables, ISM PMID:26673694
- tRNA:Gln-TTG-2-1 (transfer RNA:Glutamine-TTG 2-1): enables, ISM PMID:26673694
- tRNA:Gln-TTG-1-3 (transfer RNA:Glutamine-TTG 1-3): enables, ISM PMID:26673694

GO term: CAA codon-amino acid adaptor activity
A triplet codon-amino acid adaptor activity that recognizes a CAA codon.
Identifier: GO:0033427
Parent terms: is a triplet codon-amino acid adaptor activity
